Organism: Homo sapiens
Source: DISEASES (Jensen lab), knowledge channel; confidence from 1 to 5

Genes annotated directly: confidence 5, MedlinePlus (36):
STAT3 ZFHX3 HOXB13 HNF1B FGFR2 BRCA1 TGFBR1 WT1 PCNT PTEN GNMT PLXNB1 IGF2 SRD5A2 CHEK2 EPHB2 CDH1 ITGA6 ELAC2 AR EP300 MSMB EHBP1 MSR1 WRN
KLF6 EZH2 RNASEL BRCA2 NBN MXI1 LRP2 CD82 MED12 MAD1L1 FGFR4

Term: ICD10:N429
